# Myofibroblasts

Organism: Mus musculus
Source: PanglaoDB
Organ: Smooth muscle
Germ layer: Mesoderm

Canonical markers (4):
Cald1, Acta2, Tagln, Myl9

Other markers (5):
- Des (desmin)
- Cdh11 (cadherin 11)
- Gfap (glial fibrillary acidic protein)
- Tns1 (tensin 1)
- Palld (palladin, cytoskeletal associated protein)
